Transcription factor: PRDM12 (PR/SET domain 12)
Species: Homo sapiens
Database: ChEA3 tissue library, other lower GI
Content: genes co-expressed with the factor in samples of this tissue

Co-expressed genes (300):
CDKN1A, RP1-149A16.16, ST6GALNAC4P1, ISCU, BCL7B, GAL3ST2, RAB7A, GPRC5A, CHP1, OR2S1P, EPAS1, PRAG1, RP13-279N23.2, H4C10P, SPRED2, FAM131C, SRXN1, TXNRD1, ATP6V1B1, PRNP, SPOCD1, EXT1, CFHR4, CMBL, ME1,
RTN4, TRBV12-4, RBP3, FHL2, TMEM89, CFHR2, LASP1, S100A5, SPRR2D, GRB10, TPP1, MAFG, RIPPLY1, TGFBI, NBL1, KCTD5, PGDP1, SLC7A11, GABRA5, AC004057.1, GARS1, TNFRSF10B, SQSTM1, IGKV2-26, EIF2AK1,
HCN2, CRYAA, AC003005.4, HTR1B, SCML2P1, LAMP1, ULBP2, RCN3, UBE2Q1, HTR6, DHCR7, MARCHF4, VEGFA, DAZAP2, AC000078.5, SCD, RHCG, DPY19L2P5, RP11-730A19.9, GEMIN8P4, HS3ST3A1, RP11-310H4.6, EPHA2, TRIB3, MAP1LC3B,
VOPP1, F2RL2, CITED2, AC090094.1, FTL, RANP5, SLC1A5, DKK3, GOLGA7, AC006449.1, AC006449.2, LPA, RPSAP39, TRIM8, SSTR1, GNB1, PRKCA, PATL1, TIMP2, ARCN1, SH2B2, MROH6, TBC1D3D, BAAT, TFE3,
EEIG1, MGAT5, ADM2, CAMK2N1, CAT, SERPINB5, FRG2EP, RGS2, ABHD4, SDHB, LRRC8D, UBE2R2, TEX261, GJA3, PPP1R12BP2, CYBRD1, SULF1, RP11-196D18.2, GORASP2, ENTPD6, ARHGAP23, YARS1, ARHGAP23P1, VAT1L, RAB3B,
NETO1, SYPL2, ATF4, CBS, SST, KRT20, TNFRSF12A, FAM167A, RP11-338L22.3, MFAP4, RNPEP, CGB7, CACNG7, PLBD2, IL20, HDGF, CYP2D6, F2R, SH3D19, SMPDL3A, GHITM, GDF2, DAP, ATP8B2, SERINC4,
CYP2C8, SLC9A1, SEMA7A, QSOX1, SPOCK1, PCDHGB7, AFAP1, HMGA1, ZFAND3, MMP14, LDLR, OR10G9, CD274, OSGIN1, ALDH1L2, CNGA2, VSIG10L, SCN8A, PEPD, ACOX2, LTBP2, LPCAT4, CYP2F2P, MTND1P23, MARS1,
PCYT1A, RFX8, RP11-468N14.6, PAPSS2, SLC25A23, GPAT3, RP4-614C10.1, MKX, PPIF, CH17-472G23.1, BRPF3, TGFB1, MAGOH3P, ALAS1, ACTG1P22, STC2, PFN1, HEBP1, WSB2, DDAH1, SUCLG2P2, KRT79, PRKCD, ACO1, ACAA2,
PCK1, ADIPOR1, ZDHHC3, CPNE7, TFG, JADE2, FBP1, FABP1, PLEK2, IGHV3-60, GGN, ACLY, TGOLN2, CACNA1H, RP11-361F15.5, LOX, PTGR1, RP11-348M3.2, RP11-690I21.1, COTL1, OPTN, ADI1, SLC25A43, STK38, YBX2,
PCDHGA12, ASAP1, DUX4L35, RASL11A, GOLGA1, NECAB2, H2BP6, RAB5IF, TMSB10P1, MMP2, C8A, UQCRFS1, CDC42EP3, LOXL2, SLC6A9, PCDHGB5, MTCO3P24, TRAM2, AGPAT3, MEF2D, USP17L23, PFKFB4, INSIG1, MICAL2, YAP1P1,
CYP4F36P, TGM6, SPRR2E, ZNF488, IGHG2, CALD1, CHMP4B, JDP2, ACSS2, NT5E, LLNLR-271C9.1, ZMAT3, HTATIP2, HOXD13, KLF7, PYGB, RP11-344N17.12, INSYN2B, SESN2, CYFIP2, RP11-813N20.2, SLC6A18, NID2, SLC22A24, MTFR1L,
SIGLEC18P, ANTXR1, UGT2B26P, PSMC1P5, EPB41L1, FADS2, RP11-407A16.1, EDA2R, RP11-1267H10.4, CTD-2057J6.1, CHAD, IGLV6-57, NPTX1, NMNAT1P2, SLC31A1, SERPINA12, MTND4P14, FBLN5, CORO7-PAM16, SLC25A47, OPN1MW2, RP11-466J24.1, ALDH1A1, OR10J6P, ARF3
